Mafg (Maf bZIP transcription factor G) (part 2 of 2)
Mus musculus, UniBind robust binding sites

Method: ChIP-seq peaks with a well-placed motif match, within 1000 bases of a transcription start site; from most of the collection's experiments

Genes with a site, most supported first, continued:
Psmd6, Gm19018, ENSMUSG00000098478, Gm7084, Ube2e2, Kcnk16, Cfap70, Sec24c, Ap3m1, Adk, Lrmda, Polr3a, Arf4, ENSMUSG00000090861, Lrtm1, Dcp1a, Tkt, Sfmbt1, Glt8d1, Spcs1, Gm49309, ENSMUSG00000088487, Ghitm, Tspan14, ENSMUSG00000093889,
ENSMUSG00000095873, Gm15601, Gmfb, Gm49137, Naa30, Pip4p1, Pnp2, Ndrg2, Tmem253, Zfp219, Gm49086, Mettl3, Gm26328, Trdv5, Abhd4, Psmb5, Acin1, Carmil3, Cpne6, Irf9, Tm9sf1, Gm49299, Eef1akmt1, 1700039M10Rik, Gm9012,
Gm33472, Nup58, Spryd7, ENSMUSG00000115531, Fam124a, ENSMUSG00000057913, Kctd9, Cdca2, Mir6539, Mir6950, R3hcc1, Tnfrsf10b, Rhobtb2, 9930012K11Rik, Dmtn, Rb1, Slc25a30, Tpt1, Gm4285, Tsc22d1, Gm49001, Kbtbd7, Pcdh17, Gm48964, ENSMUSG00000098772,
ENSMUSG00000100172, Klf12, Gm41231, Gm34643, Slain1, ENSMUSG00000115432, Mir18, Mir19a, Mir20a, Mir17, Mir92-1, Mir19b-1, Mir17hg, Cldn10, Selenop, Gm22031, Fbxo4, Gm16077, Tars1, Zfr, ENSMUSG00000095678, Gm23903, ENSMUSG00000087836, Dap, Ropn1l,
Gm49208, Marchf6, Sema5a, Snhg18, Mtdh, 9430069I07Rik, 4930413F20Rik, ENSMUSG00000092230, Zfp706, Gm26766, Grhl2, Gm16136, Ncald, ENSMUSG00000084562, ENSMUSG00000116215, Gm53014, Gm23665, Slc30a8, Sntb1, Gm16006, Fer1l6, ENSMUSG00000084485, Gm7691, ENSMUSG00000097493, Lratd2,
A1bg, ENSMUSG00000098308, Asap1, Gm16308, Ptk2, Gm49066, ENSMUSG00000099958, 4933427E11Rik, Ly6f, Gm15945, Top1mt, Rhpn1, Pycr3, Mapk15, ENSMUSG00000116145, Slc33a2, Rpl8, Eif3d, Gm49520, Tnrc6b, 8430426J06Rik, ENSMUSG00000080527, Aco2, Phf5a, Xrcc6,
Desi1, Gm49502, Smdt1, Cyp2d9, ENSMUSG00000099086, ENSMUSG00000098636, Cyp2d34-ps, ENSMUSG00000098867, ENSMUSG00000118516, Cyp2d40, Nup50, 7530416G11Rik, Cdpf1, Gm22818, Tbc1d22a, Plxnb2, Ppp6r2, Tymp, Gm15381, Gxylt1, Pus7l, Irak4, Ano6, ENSMUSG00000097643, Gm34152,
Tuba1c, Mcrs1, 1700120C14Rik, Gm17058, Tfcp2, Dazap2, ENSMUSG00000097093, Eif4b, Atp5mc2, Cmarr, Smug1, Cbx5, Hnrnpa1, Nfe2, Copz1, Gm57819, Srl, Tfap4, Rogdi, ENSMUSG00000076039, ENSMUSG00000083505, Carhsp1, Gm49455, Txndc11, ENSMUSG00000109857,
Pkp2, Yars2, Gm9974, Thap7, Gm49785, Gm49683, Tango2, Gm42870, Ap2m1, Alg3, Eef1akmt4, Eef1ece2, Map3k13, Gm49607, Etv5, 9230117E06Rik, Crygs, C730014E05Rik, St6gal1, Gm31583, Gm41434, Atp13a4, Lsg1, ENSMUSG00000116570, Gm49736,
Rnf168, Tnk2, Rubcn, ENSMUSG00000091997, Zfp148, 1700007L15Rik, E130310I04Rik, Mylk, Gm25079, Parp14, Fam162a, Mix23, Cstdc5, Gm15845, Gm49652, Fbxo40, Adprh, ENSMUSG00000097576, ENSMUSG00000092636, ENSMUSG00000104844, Ccdc80, ENSMUSG00000095243, Dppa2, ENSMUSG00000064932, Retnlg,
Pcnp, Gm21050, Abi3bp, Csnk2a2ip, Gm22163, Gm30790, ENSMUSG00000116730, Mrpl39, ENSMUSG00000116993, Map3k7cl, Bach1, Krtap13-24, Scaf4, Gm49708, Gm49709, Eva1c, ENSMUSG00000065811, Atp5po, Gm49961, ENSMUSG00000116589, ENSMUSG00000085884, ENSMUSG00000098733, Pcp4, Scaf8, Gm21926,
Tfb1m, 1700102H20Rik, Gm41517, ENSMUSG00000101133, Gm29719, ENSMUSG00000116868, ENSMUSG00000116644, ENSMUSG00000100402, Tdgf1-ps2, Plg, Gm16050, ENSMUSG00000116655, ENSMUSG00000116550, Gm7513, Fpr-rs7, Fpr-rs6, Gm50433, Zfp229, Zfp943, Zfp942, 6330415G19Rik, Tnfrsf12a, Dcpp3, Gm50057, Tsc2,
Nthl1, Igfals, Unkl, Prss29, Haghl, Ccdc78, Stub1, Wdr90, Capn15, 1700022N22Rik, Mrpl28, ENSMUSG00000118107, Phf1, Gm49793, BC004004, Tmem217, ENSMUSG00000117962, Tff2, Gm50218, Gm38099, Gm50108, Cbs, Sik1, Cyp4f39, Cyp4f15,
Zfp870, Cyp4f14, ENSMUSG00000091515, Kifc1, H2-K1, Brd2, H2-DMa, Psmb8, H2-Eb1, ENSMUSG00000092415, Tnxb, Ly6g6e, Atp6v1g2, Nfkbil1, Gm25128, Pou5f1, Flot1, Ppp1r10, Mir1894, Abcf1, ENSMUSG00000092298, Gm25973, Rnf39, Or1o2, Or1o3,
Or1o4, Or2g1, Gm49811, Slc25a27, Cyp39a1, Rcan2, Supt3, Runx2, Slc29a1, Abcc10, Zfp318, Slc22a7, Gm5093, Klc4, Gnmt, Trerf1, Guca1a, Trem4, Treml4, Gm49901, Sgo1, Sult1c2-ps1, Zfp119b, Hdgfl2, Ticam1,
Gm49851, Tmem232, ENSMUSG00000092908, Vapa, Rab31, Ralbp1, Gm49927, Gm18961, Arhgap28, Wdr43, Ypel5, Memo1, Dpy30, Birc6, Strn, ENSMUSG00000117415, ENSMUSG00000117375, Eml4, Cox7a2l, Gm30117, Socs5, Gm4832, Foxn2, Gm50056, ENSMUSG00000088591,
Gm50074, ENSMUSG00000063087, Epc1, Mir1893, Gm28529, ENSMUSG00000117359, Rab18, Wac, ENSMUSG00000117505, ENSMUSG00000092097, Gm7527, Esco1, Mir1b, Npc1, Cabyr, Gm50093, Cdh2, Dsg2, ENSMUSG00000055771, Sft2d3, Proc, Apc, Gm10548, Pkd2l2, Brd8,
Kif20a, Sil1, Gm50149, Prob1, Pcdha7, Pcdhb20, Fchsd1, Gnpda1, Spry4, ENSMUSG00000118257, Nr3c1, ENSMUSG00000117926, Tnfaip8, ENSMUSG00000086600, Gm50439, Snx2, Snx24, Ppic, Marchf3, Gm50227, Iigp1, Ndst1, Rps14, Slc26a2, Ppargc1b,
Arhgef37, Rps15-ps3, Nars1, Nedd4l, Gm50148, ENSMUSG00000117891, Gm30641, Tcf4, Elac1, Lipg, Rpl17, Snord58b, Gm20544, ENSMUSG00000118311, Gm31933, ENSMUSG00000090451, Setbp1, Adnp2, Gm25718, ENSMUSG00000117717, 4930445N18Rik, Ptgr3, Gm37216, Zfp407, Gm7289,
Gm5691, Gm2141, ENSMUSG00000097233, Kdm2a, A930001C03Rik, 2010003K11Rik, Rbm14, Gm21992, Ccs, Ccdc87, Ctsf, Actn3, Yif1a, Snx32, Fam89b, Slc25a45, Dpf2, Gm42067, Mark2, Lgals12, Slc22a8, Slc3a2, ENSMUSG00000118261, Tmem179b, Ints5,
Eml3, Rom1, Eef1g, Scgb1a1, Asrgl1, ENSMUSG00000024658, Gm50346, Fam111a, Glyat, Gm15962, Or9i1b, Psat1, Vps13a, Gcnt1, Ostf1, Nmrk1, ENSMUSG00000053279, Tmc1, Zfand5, ENSMUSG00000118273, Mir1192, Tjp2, Dock8, Pum3, Cdc37l1,
ENSMUSG00000100075, ENSMUSG00000118168, Gm50239, Ifit1, Ifit1bl2, Gm50140, Hectd2, Ppp1r3c, Cpeb3, Gm9066, Noc3l, Hoga1, Gm16541, Pyroxd2, Dnmbp, Scd3, ENSMUSG00000100417, Gm6813, Pprc1, Nolc1, Elovl3, Wbp1l, Slk, ENSMUSG00000117697, Gm50326,
Ccdc186, Gfra1, 1810007D17Rik, Hspa12a, ENSMUSG00000043623, Fam204a, Eif3a, Gm13184, Gm37107, Prpf18, Optn, Nudt5, Cdc123, Usp6nl, ENSMUSG00000118578, Gm24340, Pfkfb3, ENSMUSG00000104034, Otud1, Etl4, ENSMUSG00000089576, Enkur, Thnsl1, Acbd5, Il1rn,
ENSMUSG00000088571, Sapcd2, Phpt1, Egfl7, Mir126a, Mir126b, Dipk1b, Abo, Gm13371, Coq4, Trub2, Zer1, Spout1, Phyhd1, 9330198N18Rik, Fubp3, Swi5, Slc25a25, Gm13412, Ak1, Eng, Fpgs, Garnl3, ENSMUSG00000085087, ENSMUSG00000085742,
B3galt9, Dab2ip, Gm47783, Or1j14, Or1j21, Dennd1a, Mir181a-2, Nr6a1, Gm43944, Tnfaip6, Gm25489, Gpd2, ENSMUSG00000054181, ENSMUSG00000110205, Pkp4, Grb14, Scn2a, Csrnp3, Gm37747, Spc25, Ppig, ENSMUSG00000088066, Pex13-ps, Scrn3, Cirsr,
ENSMUSG00000085387, Hoxd3, Gm13726, ENSMUSG00000082494, Nckap1, Ctnnd1, Or5ak21-ps1, ENSMUSG00000111834, Or8u9, Or8y1-ps1, Or8y2-ps1, Or5d47, Or5d20, Or4s2b, Or4c119, Or4c1, Or4a81, Or4x6, Mtch2, Celf1, Slc39a13, Nr1h3, F2, D930015M05Rik, Cry2,
Traf6, ENSMUSG00000085417, Ldlrad3, Gm13873, Cd59a, Platr14, Pin1rt1, Depdc7, Wt1, Bbox1, Or4g16, Or4k41, Ccdc9b, Bahd1, Rpap1, Ehd4, Vps39, Mapda, Lcmt2, Ctdspl2, Mageb3, Duox2, Galk2, Ap4e1, Ciao1,
Tmem127, Fahd2a, Nphp1, Mtln, Bub1, Bcl2l11, Chchd5, Tgm6, Vps16, Pced1a, ENSMUSG00000082044, Rnf24, ENSMUSG00000083671, Prnp, Prn, Slc23a2, Gm14051, Tmem230, ENSMUSG00000081662, Shld1, Lrrn4, Tmx4, Plcb1, Gm11673, Dstn,
Gm5535, Smim26, Slc24a3, ENSMUSG00000088213, Naa20, Xrn2, Foxa2, Gzf1, Napb, ENSMUSG00000089270, Zfp937, Zfp442, ENSMUSG00000082740, Cst7, Gm14153, Rbck1, Gm14158, Mir5622, ENSMUSG00000082283, Pxmp4, a, 2310005A03Rik, Ncoa6, Trpc4ap, Phf20,
Gm37790, Gm25129, Lpin3, Gm16751, Hnf4aos, Serinc3, 0610039K10Rik, Ada, Sys1, Pigt, Eppin, Zmynd8, ENSMUSG00000085129, Cse1l, Slc9a8, Ube2v1, A530013C23Rik, Gm14321, Mocs3, Dpm1, ENSMUSG00000093752, Atp9a, Gm14250, ENSMUSG00000086970, Ctsz,
Gm14616, Gm14325, Gm14326, Zfp971, Rps21, Mir3091, Pmp2, Fabp9, Gm37389, Slc10a5, Gm38303, Cyp7b1, ENSMUSG00000105280, Pld1, Tnik, Mynn, Prkci, Skil, Slc7a14, Gm38025, Zmat3, ENSMUSG00000106096, Gm43255, 4930594O21Rik, Gm6069,
Jade1, ENSMUSG00000103843, Pcdh18, Gm37843, Lhfpl6, Gm42901, Gpr87, P2ry12, Slc33a1, Gm26850, Ssr3, 4931440P22Rik, ENSMUSG00000103641, Gm50014, Gfm1, Gm20754, Tmem144, Map9, Fga, Trim2, Cd1d1, Gm8869, Ttc24, Iqgap3, Cct3,
Tsacc, Smg5, Pmf1, Mir7011, Sema4a, Lmna, 1500004A13Rik, Efna1, Zbtb7b, Gm15417, Shc1, Gatad2b, ENSMUSG00000105350, Gm16048, Tdrkh, ENSMUSG00000097515, Gm42463, Gm43774, Cgn, Tmod4, Prune1, Mcl1, Vps45, Bola1, H2ac21,
H2ac20, Gm15444, ENSMUSG00000106431, H2ac18, Gm20634, ENSMUSG00000105610, Chd1l, Gm43075, Hmgcs2, Phgdh, Gm12485, Gm43463, Cd101, Gm43243, ENSMUSG00000089075, Gm43061, St7l, Capza1, Rap1a, Strip1, ENSMUSG00000078604, Gstm5, 4933431E20Rik, Gstm2, Gm43746,
Gpr61, Cfap276, ENSMUSG00000088185, S1pr1, Dph5, A930005H10Rik, Extl2, Slc30a7, Snx7, Gm42926, Gm42928, Gm42929, Mir7657, Fnbp1l, Pde5a, Usp53, Mettl14, Camk2d, Gm25501, Tifa, Egf, Ostc, Adh4, Adh5, Eif4e,
Mir1956, Bmpr1b, Gbp2b, Pkn2, 9530052C20Rik, Gm43646, Sh3glb1, Bcl10, Syde2, Ssx2ip, Spata1, Gng5, Dnase2b, Uox, Prkacb, Gm43858, Gm43400, Gm37890, Gm43527, Nsmaf, Gm11800, 1700123O12Rik, Cfap418, ENSMUSG00000106355, Ndufaf6,
Trp53inp1, Dpy19l4, Gm11819, Runx1t1, Rmdn1, ENSMUSG00000086071, Ccnc, ENSMUSG00000046219, Gm11906, Map3k7, Bach2os, Gja10, Lyrm2, Ube2j1, 4933421O10Rik, Pnrc1, ENSMUSG00000082649, ENSMUSG00000080969, Gm12378, Gm23338, Aptx, Dnaja1, Mir207, Smu1, Myorg,
Fam219a, Dnai1, Gm24376, ENSMUSG00000081483, Trmo, Alg2, Sec61b, Gm38343, Abca1, 4930522O17Rik, ENSMUSG00000083735, ENSMUSG00000080370, D630039A03Rik, Txn1, Lpar1, Ecpas, Dnajc25, Zfp37, Slc31a1, Fkbp15, Pole3, 4933430I17Rik, 2310002L09Rik, ENSMUSG00000084595, Ttc39b,
Gm12550, Plin2, Dennd4c, Hacd4, Tek, ENSMUSG00000084159, Gm12846, Dnajc6, Pde4b, Dynlt5, Gm12718, Gm54246, Tmem61, Dhcr24, Ttc22, Cc2d1b, Gm12743, 8030443G20Rik, Mir761, Rnf11, Cdkn2c, Faf1, Stil, Gm12834, Cyp4a29,
Rad54l, ENSMUSG00000028700, ENSMUSG00000086417, ENSMUSG00000086890, Eif2b3, Plk3, Tmem53, Armh1, Kdm4a, Med8, Szt2, Elovl1, Foxo6, Mir30c-1, Gm23540, ENSMUSG00000081377, Mfsd2a, ENSMUSG00000086443, Mycl, ENSMUSG00000087307, Akirin1, Nhsl3, Bsdc1, Iqcc, Gm12962,
ENSMUSG00000084869, Rcc1, Snora73b, Gm17300, Gm23055, Sytl1, ENSMUSG00000086850, Cd52, ENSMUSG00000083001, Rcan3, Pnrc2, Hmgcl, Eloa, Luzp1, ENSMUSG00000101493, Rnf186, Arhgef10l, Sdhb, ENSMUSG00000085395, Agmat, Ctrc, Gm13059, Gm13118, Zfp933, Miip,
Fv1, Fbxo2, Gm23303, ENSMUSG00000081086, Dffa, Cort, Rbp7, Spsb1, Prxl2b, Rer1, Morn1, Mrpl20, Gm25982, Gm37090, 9430015G10Rik, Cyp51, Gm43113, Gtpbp10, Gm43219, Abcb4, ENSMUSG00000104577, ENSMUSG00000106269, Srpk2, ENSMUSG00000105987, Gm5575,
Chpf2, Kmt2c, Gm26608, Slc35f6, Mir5625, Mapre3, ENSMUSG00000106229, Khk, Abhd1, Preb, Ucn, Zfp513, Nrbp1, Gm9970, Fndc4, Yes1, Gm2420, ENSMUSG00000093885, Fam53a, ENSMUSG00000097271, Nelfa, Poln, Haus3, Gm22847, Acox3,
D5Ertd579e, Gm42711, Gm42716, Gm42537, ENSMUSG00000088981, 8030423F21Rik, Smim20, ENSMUSG00000077696, ENSMUSG00000097668, Gm43311, ENSMUSG00000084108, ENSMUSG00000106837, Gm43371, Commd8, Cnga1, Dcun1d4, ENSMUSG00000087250, Clock, Cep135, Cracd, Gm42761, ENSMUSG00000106282, Gm11115, Jchain, Cox18,
Albfm1, ENSMUSG00000106917, Cdkl2, ENSMUSG00000088949, Naaa, Cxcl10, Mir6415, ENSMUSG00000089809, Lin54, Gpat3, ENSMUSG00000087611, Wdfy3, ENSMUSG00000106492, Gm42522, ENSMUSG00000097877, Gm32921, Gm42915, Gfi1, Gm43592, Evi5, ENSMUSG00000072769, Tmem271rt, Tmem175, Gak, Rnf212,
Zfp1007, 1700028D13Rik, Crybb1, Crybb3, ENSMUSG00000104576, Ssh1, Alkbh2, Ung, Acacb, Sirt4, Rab35, 1110006O24Rik, Drc10, Tpcn1, Oas1f, Naa25, Acad12, Gm42830, Arpc3, Tmem120b, Hpd, Gm42908, Gm43661, Mphosph9, Mtrfr,
Gtf2h3, Eif2b1, Tctn2, ENSMUSG00000104980, Asl, Tyw1, Hip1, Ccl24, ENSMUSG00000094372, Vgf, ENSMUSG00000106190, Agfg2, Mepce, Zcwpw1, ENSMUSG00000089783, Gm43645, Lamtor4, Trappc14, 6330418K02Rik, Zfp157, Get4, Gpr146, Nudt1, Chst12, Gna12,
Bri3, Gm43561, Cyp3a11, Pomp, ENSMUSG00000108207, Gm42791, 5930430L01Rik, Gm15408, Gm43150, Gm24630, Stard13, Bet1, Pon3, Sem1, Sdhaf3, Gm26774, Ica1, ENSMUSG00000107851, ENSMUSG00000083620, Tmem106b, Foxp2, Gm3148, Gm36503, Met, Asb15,
Gm42856, Hyal5, Gcc1, Arf5, Gm25589, Hilpda, Calu, Smkr-ps, Nrf1, Klhdc10, Gm13853, Akr1b7, Agbl3, Tmem140, Akr1d1, Tmem213, Atp6v0a4, Mir7670, Ssbp1, Prss59, Gm20730, Rny3, Pdia4, ENSMUSG00000093085, Ccdc126,
Snx10, Skap2, Gm44077, Gm15050, 5730596B20Rik, Hoxa9, ENSMUSG00000096147, ENSMUSG00000080205, Mindy4, Fkbp9, Tigd2, Gprin3, Gm43864, Gm43893, Gm43897, Vmn1r33, Vmn1r38, Vmn1r39, Gadd45a, E230016M11Rik, Igkv12-66, Igkv13-64, Igkv12-49, Igkv12-42, Igkv8-30,
Gm29438, ENSMUSG00000107610, Gm26640, Suclg1, ENSMUSG00000106544, Gm26264, Pole4, Tex261, Gm44127, Gm43954, Nat8f2, Timcc, Snrpg, A430078I02Rik, ENSMUSG00000101655, Gfpt1, Aplf, E230015B07Rik, Rab43, Isy1, Podxl2, ENSMUSG00000107432, Gm44203, Chst13, Cfap100,
Iqsec1, ENSMUSG00000108784, ENSMUSG00000108574, Mrps25, Nup50l, Arl8b, ENSMUSG00000107751, Gm20386, Gm43912, Gm17482, Pparg, ENSMUSG00000107704, ENSMUSG00000081805, Snora7a, Tmcc1, Washc2, 9530062K07Rik, Zfand4, Marchf8, Gm44957, Csgalnact2, Adipor2, Gm16199, Ccdc77, Gm44124,
Clstn3, Cdca3, Usp5, Ing4, Gm44597, Nop2, Gapdh, Tigar, Gm38404, Clec2e, Gm43975, Gm44245, Gm43982, Bcl2l14, ENSMUSG00000107567, 4922502N22Rik, Pik3c2g, Gys2, Cmas, C2cd5, Etnk1, Gm44086, Gm17216, ENSMUSG00000108148, Rps9,
Ppp6r1, Gm44878, Brsk1, Isoc2b, Epn1, Zfp667, Zfp418, Gm15877, Zfp329, Rps5, Zfp446, Slc27a5, Trim28, Ube2m, Kat6b-ps2, Obox4-ps38, Obox4-ps6, Obox4-ps11, Gm45508, Arhgap35, Gm44589, Ppp5c, ENSMUSG00000109235, ENSMUSG00000109355, Gm44565,
ENSMUSG00000108471, Irf2bp1, Sympk, Foxa3, Opa3, Gm44698, Gm8728, Zfp180, Zfp112, Smg9, Bckdha, Exosc5, Ccdc97, Gm23921, Cyp2b10, ENSMUSG00000108413, Akt2, Fcgbpl1, Fbl, ENSMUSG00000109015, Acp7, Gm44954, Zfp84, Zfp790, Zfp27,
Mir7668, ENSMUSG00000093495, Zfp146, Gm5113, Prodh2, Gramd1a, Gm12758, ENSMUSG00000086526, Lrp3, Gm18254, Gm28514, Ccne1, AW146154, Gm20449, Gm7224, Zfp975, Etfb, Etfbl, Cd33, Klk14, Josd2, Kcnc3, ENSMUSG00000109491, Ptov1, Med25,
Rpl13a, ENSMUSG00000109632, Mrgpra4, Gm45207, Htatip2, Svip, Nipa2, ENSMUSG00000087178, Fan1, Gm44794, Tars3, 1810008I18Rik, ENSMUSG00000097981, ENSMUSG00000108828, Gm44886, Gm44552, Aen, Gm44706, Gm44974, Arpin, Vps33b, Blm, Gm45718, Zfp592, Gm44899,
Gm18806, Gm22177, Gm44751, Gm44996, Gm45222, Ccdc90b, Ddias, Gm26862, Uvrag, Gm45185, Mogat2, Gdpd5, Rps3, Snord15a, P4ha3, Coa4, Mrpl48, Rab6a, ENSMUSG00000109171, Art2b, Rhog, Or55b10, ENSMUSG00000109756, Trim30d, Or56a4,
Gm45667, Tpp1, Or2ag2b, ENSMUSG00000109861, Or5p5c-ps1, Wee1, ENSMUSG00000109749, Lyve1, Zbed5-ps, ENSMUSG00000085049, Btbd10, Cyp2r1, Arl6ip1, Gprc5b, Acsm5, Gm45792, ENSMUSG00000109404, Crym, Polr3e, Gm45079, Gm44746, ENSMUSG00000084484, Il4ra, Sgf29, 2510046G10Rik,
Pagr1a, Pagr1b, Maz, Sephs2, Gm44729, Gm45110, Srcap, 1700008J07Rik, Orai3, Hsd3b7, Gm45204, Stx4a, Kat8, Gm45205, Armc5, Zfp696, Gm45121, Gm44778, Ate1, Gm44647, 2310057M21Rik, Gm44893, Zranb1, 4930483O08Rik, Ptpre,
Mki67, Gm6249, ENSMUSG00000109843, Bnip3, ENSMUSG00000110092, Zfp941, Urah, Bet1l, Ric8a, Gm45785, Nlrp6, ENSMUSG00000088542, Rnh1, Eps8l2, Rplp2, Cd151, Kcnq1ot1, Slc67a1, Dhcr7, Mir3105, Ppfia1, Mrgprd, Rps23rg1, Trappc5, Gm45231,
Clec4g, Cd209d, Gm7389, Evi5l, Zfp958, Abhd13, Lig4, 4833411C07Rik, ENSMUSG00000109291, Gm44714, ENSMUSG00000084783, Tubgcp3, 4931415C17Rik, F10, ENSMUSG00000091443, Slc9d1, Dcun1d2, ENSMUSG00000107742, Cdc16, Cln8, Agpat5, Gm10060, 2610005L07Rik, Defa29, ENSMUSG00000095221,
Slc25a15, 1810012K16Rik, Ido2, Adam9, Tm2d2, Mir8108, ENSMUSG00000110110, Lsm1, Bag4, Thap1, Gm45647, 2310008N11Rik, ENSMUSG00000110345, Eif4ebp1, Wrn, Gm26978, Trmt9b, Zfp148-ps1, Mtus1, Fgl1, Sorbs2, Snx25, Irf2, Gm16675, ENSMUSG00000070023,
Aadat, Sh2d4a, Atp13a1, Zfp866, Slc25a42, Fkbp8, Kxd1, Zfp709, Zfp882, Calr3, Tmem38a, Smim7, Gm45903, Mmaa, ENSMUSG00000097174, Elmod2, Cacna1a, Gm50464, Calr, ENSMUSG00000087685, Gcdh, Tnpo2, Wdr83, Wdr83os, Zfp791,
Gm45317, Tent4b, ENSMUSG00000110216, Ces1e, Nlrc5, Arl2bp, Gm31036, Mmp15, Gins3, Setd6, ENSMUSG00000110661, Gm45760, Got2, Ces2e, Cbfb, Atp6v0d1, ENSMUSG00000104168, ENSMUSG00000110686, Pard6a, Acd, Dus2, Ddx28, Esrp2, 1810019D21Rik, Smpd3,
Nfat5, Nqo1, Txnl4b, Vac14, Aars1, Glg1, Mlkl, Tmem231, Mon1b, Bco1, Hsd17b2, Osgin1, Gm26537, Cdt1, Gm45743, Spg7, Acta1, Gm15775, Gm45875, Gm31718, Tomm20, Casp12, Mmp13, Mmp12, Gm47334,
Maml2, Mtmr2, Gm47564, Gm18997, Gm47214, Gm48142, Gm24339, Slc36a4, Gm19174, ENSMUSG00000110671, Olfr852-ps1, Zfp266, Fbxl12os, Gm48069, Gm20519, Zfp809, Herpud2, Gm29642, Gm48272, Gm30313, Gm8162, St3gal4, 4930581F22Rik, Tirap, Stt3a,
Gm26787, Ei24, Siae, Spa17, ENSMUSG00000110513, Or8c14, Or8c16, Or8g31, 1700063D05Rik, Tbcel, Pou2f3, A030010E16Rik, Usp2, Gm48604, Slc37a4, Cenatac, ENSMUSG00000094895, Tex12, Fdxacb1, Cfap68, ENSMUSG00000099213, Gm16380, Dmxl2, Pstpip1, Gm47175,
Gm47237, Snx33, Snupn, Fam219b, ENSMUSG00000097445, 4933433G08Rik, 2300009A05Rik, Gm16759, Aagab, Iqch, Gm22455, Gm22571, ENSMUSG00000095868, Gm48855, Dis3l, Hacd3, Gm23428, Gm47233, Tcf12, Zfp280d, Gm7265, ENSMUSG00000098589, Pigb, Pigbos1, Rab27a,
Gm2981, ENSMUSG00000090001, Tinag, ENSMUSG00000098370, Gm47789, Gm47818, Gm47829, Gsta1, Ooep, Mto1, Gm17324, Eef1a1, Gm20648, Gm2087, Ibtk, ENSMUSG00000103715, Gm22830, Ube3d, Me1, A330041J22Rik, Tbc1d2b, Mir6386, Gm29139, Dipk2a, Gm28688,
4921534H16Rik, Copb2, ENSMUSG00000051074, Dzip1l, Gm47757, Gm29387, Nphp3, Gm33054, Gm46999, Gm47575, Poc1a, 6430571L13Rik, Hyal1, Naa80, Sema3b, Rnf123, Ccdc51, Tma7, Smarcc1, Elp6, Scap, Ccdc12, Als2cl, Tmie, Lrrfip2,
Pdcd6ip, Clasp2, Dync1li1, Golga4, Myd88, Acaa1a, Xylb, Xirp1, Gm38642, ENSMUSG00000111816, Gm47069, Ulk4, ENSMUSG00000110863, Trak1, Sec22c, Hhatl, Snrk, Gm47122, Gm47128, 1110059G10Rik, Kif15, Cdcp1, Lars2, Gm14500, Xk,
1810030O07Rik, Gm14506, Cdk16, Elk1, Lonrf3, Gm14549, Gm14615, Sh2d1a, Magea14, Hprt1, Cetn2, Nsdhl, Mir7091, Cldn34-ps, ENSMUSG00000082735, Gm14800, Stard8, Efnb1, P2ry4, Ogt, Gm14860, ENSMUSG00000080939, Ube2dnl1, Gm14915, ENSMUSG00000084118,
Dcx, Cldn34a, Gm15158, Klhl34, Cdkl5, Gm23901, Pir, Trappc2
